LSM11
Homo sapiens, miEAA, NPInter mature

microRNAs (16):
hsa-miR-1179 hsa-miR-1243 hsa-miR-1286 hsa-miR-141-3p hsa-miR-15a-3p hsa-miR-15b-3p hsa-miR-16-1-3p hsa-miR-195-3p hsa-miR-382-3p hsa-miR-424-3p hsa-miR-4310 hsa-miR-4325 hsa-miR-466 hsa-miR-497-3p hsa-miR-544a hsa-miR-548d-3p
